# congenital nongoitrous hypothyroidism 6

Organism: Rattus norvegicus
Source: Alliance of Genome Resources disease annotations
Evidence codes: IEA electronic annotation

A congenital hypothyroidism that has material basis in heterozygous mutation in the THRA gene on chromosome 17q21.1.

Associated genes (1):
- Thra (thyroid hormone receptor alpha): implicated via orthology, IEA based on THRA (Hsa)

Identifier: DOID:0070128
Synonyms: CHNG6; THRA-related condition
Parent terms: is a autosomal dominant disease; is a Congenital Nongoitrous Hypothyroidism
